Gene set: PMC9674647-41467 2022 34556 MOESM16 ESM.xlsx-UC Noise up-Unnamed 0
Species: Homo sapiens
Database: Enrichr library Rummagene signatures
Study: PMC9674647
Set type: gene sets mined from supplementary tables of open-access papers
Resource: https://rummagene.com/

Labelled up (393):
ACAD8, ACO1, ACTR3, AFMID, AGO4, AHCYL1, AKIRIN1, AKR1A1, ALCAM, ALDOA, ANAPC4, ANO7, ANXA3, AP1M1, AP3M2, APH1B, ARMCX1, ARPC2, ARPC5L, ARRDC2, ASPSCR1, ASXL1, ATAD3A, ATAD3B, ATAD3C,
ATF7IP, ATIC, ATP2A2, ATP6AP1, ATP6V1B2, B4GALNT4, B4GALT2, B4GALT7, BCKDHB, BIK, BRPF1, BTN2A1, BTN2A2, BTN2A3P, BTNL9, CACNA1F, CAD, CALD1, CAMSAP2, CARD19, CARMIL3, CAVIN1, CCDC120, CCDC28A, CCDC85B,
CCM2, CD276, CDC34, CDCA8, CDKN1A, CDS2, CEP192, CFAP36, CHMP7, CIAO1, CIC, CLEC18A, CLEC18B, CLEC18C, CLPTM1L, CMPK1, CMTR1, CNDP2, CNKSR1, COLGALT1, COPG1, COPS4, CPD, CPSF2, CPSF3,
CPSF6, CR2, CRTC1, CYP4F3, DAG1, DHODH, DHX9, DNAH14, DNAJA3, DNAJB6, DPF2, DRG2, DYNC2I1, DZIP3, E2F4, EFCAB12, EIF2S3, EIF2S3B, ELP2, EMC2, ETNK1, EVI5L, FAM199X, FAM50A, FAM91A1,
FBLN2, FGFBP1, FGFRL1, FHIP2A, FIG4, FPGS, FRMD8, FRMD8P1, FXN, GCAT, GDI1, GEMIN2, GGA1, GID4, GINS1, GIPC3, GMDS, GNL3L, GPHRA, GPHRB, GRK2, GSDMD, GTPBP3, GTPBP6, GUK1,
GYG1, H2AX, HCFC2, HDAC6, HERC6, HFE, HLA-DQA1, HLA-DQA2, HMCES, HMGA1, HPX, ICE1, IFI35, IFT122, IFT54, IFT81, IGFBP2, IGHMBP2, ILF3, INSIG2, INSL3, INTS15, IPO13, IRAK4, IRF8,
ITM2B, KCTD15, KDM4B, KIF22, KLHDC10, KLHDC8B, KLHL4, KMT2B, LCN12, LIAS, LMNA, LMNB1, LRCH1, LRP10, LRRC27, LUC7L3, MAEA, MAN1A2, MAN2B2, MAP2K3, MAP7D1, MARCHF6, MDK, MED18, MED21,
MELK, MET, METTL22, MICALL1, MIGA2, MLLT1, MLPH, MOCOS, MR1, MSMO1, MTG2, MTMR1, MYH3, NAPG, NASP, NAT10, NCAPH2, NCLN, NDOR1, NDUFAF8, NDUFV1, NEDD1, NHERF2, NISCH, NIT2,
NKD2, NKX2-3, NOC4L, NOLC1, NUDT1, NUP205, NUP85, NUP93, OFD1, ORC3, OSBPL6, OSGIN2, OTUD3, PARP3, PARP8, PARVA, PBX3, PCYOX1, PCYOX1L, PGD, PGK1, PHAX, PHF2, PIAS4, PIGG,
PIK3C3, PIN1, PKD2, PKP3, PLD2, PLEKHB1, PMPCA, PMS1, PMS2, PNRC1, POGLUT1, POLA2, POLI, POLR2A, POMP, PPFIA3, PPIF, PPP2R2D, PPRC1, PPWD1, PRDM2, PRPF3, PRR14, PSEN2, PSMC1,
PSMC6, PTK2B, PTPN12, PTPN6, PXK, QTRT1, R3HCC1, RAB26, RAB8B, RAD23A, RANBP2, RAP2A, RAP2B, RASD2, RBBP6, RBCK1, RBM17, RBPJ, RCOR3, RECK, RELB, RHBDD2, RIBC2, RIN3, RRAGB,
RRP1, RRP1B, RSAD1, SART1, SDCBP, SEC24C, SEC61B, SERPINH1, SET, SETSIP, SFN, SFXN2, SIGIRR, SLC29A1, SLC50A1, SMAD6, SMARCAD1, SMARCD1, SMYD2, SMYD5, SNX11, SP1, SPDL1, SPRED1, SRF,
SRL, SRP72, SRRT, SRSF5, SS18L1, STIP1, STRAP, STT3B, STX4, SUB1, SUCO, SUDS3, SYK, TAF1B, TAF8, TALDO1, TAPBP, TARDBP, TARS1, TBK1, TBP, TCERG1, TENT4A, TFG, THOP1,
TIMM29, TLCD3A, TLR7, TMEM126B, TMEM175, TMEM208, TMEM214, TMSB4X, TOR3A, TPD52L2, TPP2, TPSAB1, TPSB2, TRIB1, TRIM28, TRIM56, TRIM8, TRIO, TRMT11, TTLL4, TTPAL, TVP23B, TVP23C, TVP23C-CDRT4, TXLNA,
TXNDC15, UBXN4, UFM1, ULK1, UPF1, USF2, USO1, USP11, USP13, USP5, USPL1, UTP11, UTP18, UTP25, UTP3, VGLL3, VPS18, VPS45, WASHC4, WDR75, WHAMM, WRNIP1, XPO7, XRN2, XYLT2,
YKT6, YTHDF3, ZC3H18, ZDHHC16, ZDHHC17, ZDHHC8, ZFP36, ZFYVE16, ZKSCAN5, ZMIZ2, ZNF239, ZNF274, ZNF280B, ZNF398, ZNF454, ZNF865, ZRSR2, ZRSR2P1
